monocarboxylic acid metabolic process
Xenopus tropicalis, Gene Ontology annotations

The chemical reactions and pathways involving monocarboxylic acids, any organic acid containing one carboxyl (COOH) group or anion (COO-).

Identifier: GO:0032787
Synonyms: monocarboxylate metabolic process; monocarboxylic acid metabolism
Parent terms: is a carboxylic acid metabolic process
Child terms with annotated genes: lactate metabolic process (4); pyruvate metabolic process (32); creatine metabolic process (2); fatty acid metabolic process (199); biotin metabolic process (1); bile acid metabolic process (9); glycolate metabolic process (1); pantothenate metabolic process (1); formate metabolic process (1); retinoic acid metabolic process (17); glyoxylate metabolic process (3); monocarboxylic acid catabolic process (64); monocarboxylic acid biosynthetic process (71)
Aspect: biological process
Evidence codes: IEA electronic annotation

Genes annotated directly: acts upstream of or within, IEA (7):
- fasn (fatty acid synthase)
- grhpr (glyoxylate reductase/hydroxypyruvate reductase, gene 1)
- grhpr.2 (glyoxylate reductase/hydroxypyruvate reductase, gene 2)
- LOC100498522 (probable 2-ketogluconate reductase)
- LOC594879 (glyoxylate reductase/hydroxypyruvate reductase-like protein)
- mcat (malonyl-CoA-acyl carrier protein transacylase)
- oxsm (3-oxoacyl-ACP synthase, mitochondrial)

Further genes annotated to more specific terms (263):
LOC116406636 pgam1 cyp2c37 ptges2 pgk1 osbpl6 pnpla8 acacb cpt1al cpt1a adtrp hyi aasdhppt hadha cyp2a6.7 cyp2a6.3 acads cyp2a6.5 amacr XB5761350 dld LOC100488333 LOC100496875 XB5880541 naaa
MGC69353 hkdc1 elovl5 ldha cbr4 faah LOC100494106 echs1 elovl3 LOC105946059 olah eno3 peds1 decr1 lpin2 gck rbp1 alox15b acadsb LOC100489174 alkbh7 pfkm cyp2c8.2 agxt2 alox12b
cpt2 pparg cyp2c8 acbd4 pdha1 eci3 hsd17b12 lipc elovl4 elovl7 LOC100494678 pccb acoxl cyp26c1 abcd1 ptges3 acsl1 LOC101735170 eno1 LOC100498625 mthfd1l cyp26a1 slc27a4 cyp2a13l hpgd
eno4 hadhb acaa2 etfb abhd3 acadvl MGC115163 vnn1 cyp2g1 acot8 acsl4 osbpl3 lpin3 LOC101731511 ppard aldh1a2 LOC100492865 LOC100493823 XB5919979 acaa1 slc27a2 acadl lias cyp7a1 LOC100486839
abhd1 hacd2 adh1a faah.3 acox2 crata tecr abhd2 lpin1 abcd3 echdc1 arhgdig LOC100496940 abcd2 ldhd pklr btd aldoa XB5769266 lipg ehhadh adh1b LOC116408197 decr2 scd
pnliprp1 LOC100497899 cyp2a6.2 acad11 cyp2a6.6 LOC100488279 ptgr2 hsd17b10 akr1d1 adh1c eci1 gpi cyp2c8l mecr pnliprp2 ptgr1.3 acsf3 cyp26b1 cyp2a6.8 ptgs1 gatm cyp2a6.4 acot11 pfkp gapdh
prxl2b hacd1 XB5798854 adh7 elovl1 acot2 hacd4 hk1 gpx4 LOC100497260 gcdh fa2h cyp2d6 elovl6 acadm lpl slc27a3 mlycd LOC100170432 LOC116406634 acot12 LOC116406635 hkdc1l acaca LOC100497738
eci2 acad9 pnliprp3 LOC394967 LOC100495442 LOC100497423 hsd17b4 dagla fads1 LOC100495359 bpgm acbd7 cpt1b gamt acox1 ptgs2 fah pnlip cyp7b1 pgam2 hadh acsl3 LOC100497808 LOC100145323 cyp39a1
uevld ldhb ech1 adh6 LOC100492955 aldh8a1 adh1 hk3 tpi1 dhrs9 aldh1a1 acsl6 elovl2 auh acot7 aldob alox5 fads2 acsm3 LOC100486161 acly echdc2 ppara ndufab1 park7
mhc1-uba6 acsl5 pkm etfa cryl1 dbi acox3 MGC147631 hacl1 acbd5 slc27a6 daglb ptgis aldh1a3 hsd17b8 acsf2 pdhb LOC100497580 aldoc asah1 pdhx ptgr1 LOC100487482 mgat4a faah.2
ptgr1.2 phyh ptges abcd4 hacd3 dlat acat1 baat asah2 tecrl2 LOC100485344 pm20d1 LOC100486017
